Set: GOBP_DNA_REPAIR
Species: Mus musculus
Database: MSigDB 2026.2.Mm, GO biological process
Description: DNA repair
Exact source: GO:0006281

Members (564):
4930447C04Rik, 4931406C07Rik, Abl1, Abraxas1, Actb, Actl6a, Actl6b, Actr2, Actr5, Actr8, Adprs, Ager, Alkbh1, Alkbh2, Alkbh3, Ankle1, Ap5s1, Ap5z1, Apbb1, Apex1, Apex2, Aplf, Aptx, Arid1a, Arid2,
Ascc3, Asf1a, Aste1, Atm, Atr, Atrip, Atxn7, Atxn7l3, Aunip, Axin2, Babam1, Babam2, Bach1, Banf1, Bard1, Bcl7a, Bcl7b, Bcl7c, Bend2, Bivm, Blm, Brca1, Brca2, Brcc3, Brcc3dc,
Brd7, Brd8, Brd9, Brip1, Brme1, C1qbp, Cbx8, Ccdc117, Cdc45, Cdc7, Cdca5, Cdk9, Cdkn2d, Cebpg, Cenps, Cenpx, Cetn2, Cgas, Chchd4, Chd1l, Chd4, Chek1, Chek2, Chrna4, Commd1,
Crebbp, Csnk2a1, Csnk2a2, Cul4a, Cul4b, Cyren, Dcaf1, Dclre1a, Dclre1b, Dclre1c, Ddb1, Ddb2, Ddx1, Ddx11, Dek, Dhx9, Dmap1, Dmc1, Dna2, Dntt, Dot1l, Dpf1, Dpf2, Dpf3, Dtx3l,
Dyrk1a, E2f4, Eepd1, Egfr, Eid3, Elof1, Eme1, Eme2, Endod1, Eny2, Ep300, Ep400, Epc1, Epc2, Ercc1, Ercc2, Ercc3, Ercc4, Ercc5, Ercc6, Ercc6l, Ercc6l2, Ercc8, Esco2, Exd2,
Exo1, Exo5, Eya1, Eya2, Eya3, Eya4, Faap100, Faap20, Faap24, Fam111a, Fam168a, Fan1, Fanca, Fancb, Fancc, Fancd2, Fance, Fancf, Fancg, Fanci, Fancl, Fancm, Fbh1, Fen1, Fgf10,
Fh1, Fignl1, Firrm, Fmn2, Fmr1, Foxm1, Fto, Fus, Gen1, Gfi1, Ggn, Gins2, Gins4, Gtf2h1, Gtf2h2, Gtf2h3, Gtf2h4, Gtf2h5, H2ac25, H2ax, Hdac10, Hdac9, Hdgfl2, Helb, Hells,
Helq, Hinfp, Hltf, Hmces, Hmga1, Hmga2, Hmgb1, Hmgn1, Hpf1, Hrob, Hsf1, Hsf2bp, Hspa1a, Htatsf1, Hus1, Hus1b, Huwe1, Ier3, Iffo1, Ing3, Inip, Ino80, Ino80b, Ino80c, Ino80d,
Ints3, Kash5, Kat2a, Kat2b, Kat5, Kat7, Kdm1a, Kdm2a, Kdm4d, Khdc3, Kif22, Klhl15, Kmt5a, Kmt5b, Kmt5c, Lig1, Lig3, Lig4, Lmna, Macroh2a1, Mad2l2, Majin, Mapk8, Marf1, Mbd4,
Mbtd1, Mc1r, Mcm2, Mcm3, Mcm4, Mcm5, Mcm6, Mcm7, Mcm8, Mcm9, Mcmdc2, Mcrs1, Mdc1, Meaf6, Meiob, Meioc, Mgme1, Mgmt, Mlh1, Mlh3, Mms22l, Mnat1, Morc2b, Morf4l1, Morf4l2,
Mpg, Mpnd, Mre11a, Mrgbp, Mrnip, Msh2, Msh3, Msh4, Msh5, Msh6, Mta1, Mus81, Mutyh, Nabp1, Nabp2, Nbn, Neil1, Neil2, Neil3, Neurl4, Nfrkb, Nhej1, Nipbl, Nme3, Nop53,
Npas2, Npm1, Nscme3l, Nsd2, Nsmce1, Nsmce2, Nsmce3, Nsmce4a, Nthl1, Nucks1, Nudt16l1, Ogg1, Ooep, Otub1, Otud4, Palb2, Parg, Park7, Parp1, Parp2, Parp3, Parp9, Parpbp, Paxx, Pbrm1,
Pcna, Peli1, Phf10, Pias1, Pias4, Pif1, Plk1, Pml, Pms1, Pms2, Pnkp, Pnp, Pogz, Pola1, Polb, Pold1, Pold3, Pold4, Pole, Polg, Polg2, Polh, Poli, Polk, Poll,
Polm, Poln, Polq, Polr2i, Pot1a, Pot1b, Ppp1ca, Ppp4c, Ppp4r2, Ppp4r3a, Ppp4r3b, Ppp4r3c1, Ppp4r3c2, Prdm9, Primpol, Prkcd, Prkcg, Prkdc, Prmt1, Prpf19, Psmd14, Psme4, Pwwp3a, Rad1, Rad17,
Rad18, Rad21, Rad21l, Rad23a, Rad23b, Rad50, Rad51, Rad51ap1, Rad51b, Rad51c, Rad51d, Rad52, Rad54b, Rad54l, Rad9a, Rad9b, Radx, Rbbp8, Rbl2, Rbx1, Rec8, Recql, Recql4, Recql5, Rev1,
Rev3l, Rexo4, Rfc1, Rfc2, Rfc3, Rfc4, Rfc5, Rfwd3, Rhno1, Rif1, Riox1, Rmi1, Rmi2, Rnaseh2a, Rnaseh2b, Rnaseh2c, Rnf126, Rnf138, Rnf168, Rnf169, Rnf4, Rnf8, Rpa1, Rpa2, Rpa3,
Rpain, Rps3, Rrm1, Rrm2, Rrm2b, Rtel1, Ruvbl1, Ruvbl2, Samhd1, Sem1, Senp3, Setd2, Setd7, Setmar, Setx, Sf3b3, Sf3b5, Sfpq, Sfr1, Sgf29, Shld1, Shld2, Shld3, Sirt1, Sirt6,
Sirt7, Skp2, Slf1, Slf2, Slx1b, Slx4, Smarca2, Smarca4, Smarca5, Smarcad1, Smarcal1, Smarcb1, Smarcc1, Smarcc2, Smarcd1, Smarcd2, Smarcd3, Smarce1, Smc2, Smc4, Smc5, Smc6, Smchd1, Smug1, Spata22,
Spidr, Spindoc, Spire1, Spire2, Spo11, Sprtn, Stk19, Supt20, Supt7l, Suv39h1, Swi5, Swsap1, Sycp1, Sycp3, Tada1, Tada2b, Tada3, Taf10, Taf12, Taf2, Taf4, Taf5, Taf5l, Taf6, Taf6l,
Taf7, Taf9, Tdg, Tdp1, Tdp2, Terb1, Terb2, Terf2ip, Tex12, Tex15, Tex264, Tfpt, Ticrr, Tigar, Timeless, Tmem161a, Tnks1bp1, Tnp1, Tonsl, Top2b, Top3a, Top3b, Topbp1, Traip, Trex1,
Trex2, Trim28, Trip13, Trp53, Trp53bp1, Trpc2, Trrap, Ttf2, Twist1, Ube2a, Ube2b, Ube2n, Ube2t, Ube2v2, Ubqln4, Uchl3, Uchl4, Uchl5, Ufl1, Uimc1, Ung, Upf1, Usp1, Usp22, Usp3,
Usp45, Usp47, Usp51, Usp7, Usp9x, Uvrag, Uvssa, Vcp, Vcpip1, Vps72, Was, Wdhd1, Wdr48, Wrap53, Wrn, Wrnip1, Xab2, Xpa, Xpc, Xrcc1, Xrcc2, Xrcc3, Xrcc4, Xrcc5, Xrcc6,
Xrn2, Yeats4, Yy1, Zbtb1, Zbtb7a, Zcwpw1, Zfp365, Zfp668, Zfyve26, Zgrf1, Zmpste24, Zmynd8, Zranb3, Zswim7
